GO term: calcium:proton antiporter activity
Species: Schizosaccharomyces pombe
Database: Gene Ontology annotations
Description: Enables the transfer of a solute or solutes from one side of a membrane to the other according to the reaction: Ca2+(in) + H+(out) = Ca2+(out) + H+(in).
Identifier: GO:0015369
Synonyms: calcium:hydrogen antiporter activity
Parent terms: is a calcium:monoatomic cation antiporter activity; is a metal cation:proton antiporter activity
Aspect: molecular function
Evidence codes: IBA biological aspect of ancestor; IEA electronic annotation; TAS traceable author statement

Genes annotated directly (4):
- gdt1 (GDT1-like protein): enables, TAS PMID:27075443
- gdt2 (GDT1-like protein): enables, TAS PMID:27075443
- sst1 (calcium permease): enables, IBA; IEA
- vcx1 (CaCA proton/calcium exchanger): enables, IEA; IBA
